protein-DNA complex
Drosophila melanogaster, Gene Ontology annotations

A macromolecular complex containing both protein and DNA molecules.

Identifier: GO:0032993
Synonyms: DNA-protein complex
Parent terms: is a protein-containing complex
Child terms with annotated genes: telomere cap complex (5); nucleosome (119); replisome (10); DNA replication preinitiation complex (12); enhanceosome (6); pre-replicative complex (2); transcription preinitiation complex (4)
Aspect: cellular component
Evidence codes: IDA direct assay; IMP mutant phenotype

Genes annotated directly (3):
- hth (homothorax): part of, IDA PMID:19481089
- exd (extradenticle): part of, IDA PMID:19481089
- Ubx (Ultrabithorax): part of, IMP PMID:18508761; IMP PMID:19481089

Further genes annotated to more specific terms (157):
arm, BigH1, Brf, cav, Cdc45, CG14805, CG15160, Chi, cid, D1, dpa, enok, hay, HipHop, His1:CG31617, His1:CG33801, His1:CG33804, His1:CG33807, His1:CG33810, His1:CG33813, His1:CG33816, His1:CG33819, His1:CG33822, His1:CG33825, His1:CG33828,
His1:CG33831, His1:CG33834, His1:CG33837, His1:CG33840, His1:CG33843, His1:CG33846, His1:CG33849, His1:CG33852, His1:CG33855, His1:CG33858, His1:CG33861, His1:CG33864, His2A:CG31618, His2A:CG33808, His2A:CG33814, His2A:CG33817, His2A:CG33820, His2A:CG33823, His2A:CG33826, His2A:CG33829, His2A:CG33832, His2A:CG33835, His2A:CG33838, His2A:CG33841, His2A:CG33844,
His2A:CG33847, His2A:CG33850, His2A:CG33853, His2A:CG33856, His2A:CG33859, His2A:CG33862, His2A:CG33865, His2Av, His2B:CG17949, His2B:CG33868, His2B:CG33870, His2B:CG33872, His2B:CG33874, His2B:CG33876, His2B:CG33878, His2B:CG33880, His2B:CG33882, His2B:CG33884, His2B:CG33886, His2B:CG33888, His2B:CG33890, His2B:CG33892, His2B:CG33894, His2B:CG33896, His2B:CG33898,
His2B:CG33900, His2B:CG33902, His2B:CG33904, His2B:CG33906, His2B:CG33908, His2B:CG33910, His3.3A, His3.3B, His3:CG31613, His3:CG33803, His3:CG33806, His3:CG33809, His3:CG33812, His3:CG33815, His3:CG33818, His3:CG33821, His3:CG33824, His3:CG33827, His3:CG33830, His3:CG33833, His3:CG33836, His3:CG33839, His3:CG33842, His3:CG33845, His3:CG33848,
His3:CG33851, His3:CG33854, His3:CG33857, His3:CG33860, His3:CG33863, His3:CG33866, His4:CG31611, His4:CG33869, His4:CG33871, His4:CG33873, His4:CG33875, His4:CG33877, His4:CG33879, His4:CG33881, His4:CG33883, His4:CG33885, His4:CG33887, His4:CG33889, His4:CG33891, His4:CG33893, His4:CG33895, His4:CG33897, His4:CG33899, His4:CG33901, His4:CG33903,
His4:CG33905, His4:CG33907, His4:CG33909, His4r, lgs, Mcm2, Mcm3, Mcm5, Mcm6, Mcm7, moi, Orc3, pan, PolA1, PolA2, PolD1, PolD2, PolD3, Prim1, Prim2, Psf1, Psf2, Psf3, pygo, RPA1,
RPA2, RPA3, Sld5, Ssdp, tea, TfIIB, ver
